Organism: Homo sapiens
Source: Enrichr library PFOCR Pathways 2023
Set type: genes read from a pathway figure of a published paper
Resource: https://pfocr.wikipathways.org/

Genes (11):
ID1 SMAD5 ACVR2B SMAD1 SMAD7 SMAD4 ACVR2A ACVR1 ID3 SMAD6 BMPR2

Set: PMC6587955 F1
Study: PMC6587955
